Disease: spermatogenic failure 30
Species: Homo sapiens
Database: Rat Genome Database disease ontology annotations
Description: A spermatogenic failure characterized by nonobstructive azoospermia or cryptozoospermia that has material basis in homozygous or compound heterozygous mutation in the TDRD9 gene on chromosome 14q32.33.
Identifier: DOID:0111913
Synonyms: SPGF30; TDRD9-RELATED CONDITION
Parent terms: is a autosomal recessive disease; is a spermatogenic failure
Evidence codes: IAGP association of genotype and phenotype

Genes annotated directly (1):
- TDRD9 (tudor domain containing 9): IAGP from ClinVar; IAGP from OMIM; IAGP from ClinVar PMID:25741868; 1 more
